Organism: Homo sapiens
Source: Harmonizome dataset GAD Gene-Disease Associations
Set type: disease
Association: gene-disease associations curated from genetic association studies
Measurement: genetic association by data aggregation from genome-wide association and other genetic association studies

Genes (25):
- CCL11 (C-C motif chemokine ligand 11)
- MBP (myelin basic protein)
- RNASE2 (ribonuclease A family member 2)
- TAP2 (transporter 2, ATP binding cassette subfamily B member)
- TLR2 (toll like receptor 2)
- HLA-A (major histocompatibility complex, class I, A)
- PSMB8 (proteasome 20S subunit beta 8)
- NCF4 (neutrophil cytosolic factor 4)
- PSMB9 (proteasome 20S subunit beta 9)
- NGF (nerve growth factor)
- OVOL1 (ovo like transcriptional repressor 1)
- TAP1 (transporter 1, ATP binding cassette subfamily B member)
- BDNF (brain derived neurotrophic factor)
- EPO (erythropoietin)
- GATA3 (GATA binding protein 3)
- C3 (complement C3)
- IL13 (interleukin 13)
- RNASE3 (ribonuclease A family member 3)
- FLG (filaggrin)
- KIF3A (kinesin family member 3A)
- TBXA2R (thromboxane A2 receptor)
- IL4R (interleukin 4 receptor)
- HLA-B (major histocompatibility complex, class I, B)
- IL4 (interleukin 4)
- CMA1 (chymase 1)

Gene set: dermatitis, atopic
